Organism: Homo sapiens
Source: Enrichr library DepMap WG CRISPR Screens Broad CellLines 2019
Set type: genes whose CRISPR knockout reduces the fitness of a cancer cell line
Resource: https://depmap.org/

Genes (363):
ABCB10, GOLGA8R, GOLGA6L6, EFR3A, USE1, PFAS, IGSF3, SNAP29, CS, ESPN, DDX28, BTAF1, MRPL37, UBE2R2, KXD1, DPPA5, CSPG4, WDR83OS, KIF27, OR7G2, PPIAL4D, TRAF2, CENPP, FLII, ASH2L,
GART, PTCD1, STX4, COQ5, TAPT1, MTR, ZBTB7A, PMM2, HLA-A, CEP68, PHKG1, NPIPA5, IGF1R, DCAF15, RFK, SPNS1, RAB11A, AP1B1, TRIP13, B3GNT5, PTDSS1, CEP135, AHCYL1, RFFL, ENSA,
ANKS6, DGCR8, TIAL1, DET1, ATP5F1A, KRT17, DLST, ALG8, PSAT1, UXS1, AP1G1, YJEFN3, SLC4A5, GTF2F1, CAND1, TMEM240, DNM1, AGPAT1, UQCR10, RFC1, RPL22L1, BIRC6, YPEL1, H2AC18, UBA6,
TUBD1, MED23, CPAP, OGFR, COP1, SMARCA4, JAK1, COX18, OR2A1, CRTC3, FBXW11, DND1, PTP4A1, ADNP, SLC39A10, BTF3, FASN, SPDYE1, HAPLN2, ZMIZ1, CYP4F11, PYURF, MRPL51, CRIPT, GON4L,
EGLN3, MCRS1, RRAGA, VPS54, KRTAP9-4, EAF1, MLX, MINDY2, TYMS, TRIT1, FSAF1, FANCC, CEP55, IL6ST, COPS9, CWC25, RHPN1, FBP1, SOCS3, RPUSD3, USP17L5, RBPJ, LIN54, CCND3, GABPB2,
ABCG1, CAMLG, CTBP2, RARRES2, ATP5PO, TMEM97, CR1L, LSM10, SUCO, DPF2, ANKRD54, RBX1, GOLGA8N, CRYBB3, SOS1, PPP6R3, ABT1, CARM1, DAZAP1, ACOT12, NDUFA10, ELP4, DCAF6, RNF123, FAM219A,
NSUN4, COA6, DNAJA1, ELOVL1, NGDN, PPP2R2A, SLC1A5, RPIA, NDUFS8, CBLN1, SP1, TBP, SYT15, TIGD1, NOTCH3, NDUFB7, HAT1, PGM3, ZFP57, OR4N2, RPRD2, PEF1, CEP78, B4GALT3, PTMA,
NDUFS3, RAB4A, ZNF728, MOK, FOXK1, PPIAL4G, UGCG, CCDC51, C3orf38, AMY2A, PROCA1, LST1, FOXL2, NPIPB5, ACD, C19orf67, DDX19B, C8orf33, CNP, POGLUT1, OGDH, OTX1, NBPF15, C1orf74, NRDC,
MED24, MTRF1L, POLE3, DMAC1, CERS2, RAB1B, RAB10, ALG5, HAX1, MTRNR2L1, G6PC1, B3GNT2, NUPR2, KIF20A, TRIM28, SPAG8, LCE1E, SEZ6, ATIC, RNF31, CCNC, SLC33A1, NFE2L2, CRAMP1, TADA2B,
TULP1, PKD1, CDH1, MED25, OST4, GGT1, CSDE1, COXFA4, ASF1B, TMEM165, FAHD2A, TPM2, RAD1, PALB2, TIMM17A, ATP5PF, MAP3K7, CYB5B, KBTBD2, COA5, COL17A1, PABIR1, WDR48, REXO2, AZIN1,
GFPT1, ALG6, CHLSN, UMPS, FPGS, ATP13A1, BRD8, OSBP, UGP2, ACLY, ADAT3, CHTOP, UBE2C, HNRNPA1L2, AGBL4, TFAP4, NDUFS1, RPUSD4, CTU1, SPAG5, SIGMAR1, SUPT20H, PDCD6IP, SREBF1, MED27,
CHKA, MSRB1, TOMM70, BIRC2, MAD2L1BP, ZNF658, SMPD1, ARHGAP1, KRT6A, MRPS30, MTMR6, WDR54, SAP130, DHFR2, TADA1, CLK2, EPC2, MINDY1, SYT5, MED16, SMUG1, ATP5PB, ZNF133, SMARCA5, CCNB1IP1,
ABHD17A, NDUFB9, DYNC1LI2, WWTR1, SLC4A7, SAMD4B, ATP5MC1, PSMD9, STK40, RFX5, NGRN, LINC02875, MYO18A, LENG1, CPAMD8, SLC2A1, RHOA, STT3A, SDHAF1, E2F3, GTF2H2, MRPS28, COX11, NDUFB3, GOLGA6L10,
H2AC14, CAD, EGFR, DPY30, GOLGA6D, MIB1, COQ7, ACACA, SRD5A3, UBE2S, TEAD3, STXBP3, CA5A, H2BC18, ATP1B3, WARS2, PAICS, SGO2, CRTC2, EP300, PIK3CA, TAF6L, NOA1, DOLPP1, UAP1,
ZBTB7B, UCHL5, RAB11FIP4, IRS2, TSLIG1, MED15, CTAGE9, FURIN, ZNF629, SNRPB2, TEPSIN, MMACHC, NISCH

Set: LUDLU-1
